Organism: Drosophila melanogaster
Source: Alliance of Genome Resources disease annotations
Evidence codes: IEA electronic annotation

Associated genes (3):
- snRNP-U1-70K (small ribonucleoprotein particle U1 subunit 70K): implicated via orthology, IEA based on SNP1 (Sce)
- snRNP-U1-C (small ribonucleoprotein particle U1 subunit C): implicated via orthology, IEA based on SNRPC (Hsa)
- SmB (Small ribonucleoprotein particle protein SmB): implicated via orthology, IEA based on SNRPB (Hsa)

Disease: mixed connective tissue disease
A collagen disease that is considered an overlap of three diseases, systemic lupus erythematosus, scleroderma, and polymyositis with very high titers of circulating antinuclear antibody to a ribonucleoprotein antigen.
Identifier: DOID:3492
Synonyms: connective tissue disease overlap syndrome; MCTD; mixed collagen vascular disease; Sharp Syndrome
Parent terms: is a autoimmune disease of musculoskeletal system; is a syndrome; is a primary immunodeficiency disease; is a collagen disease
